Organism: Danio rerio
Source: Alliance of Genome Resources disease annotations
Evidence codes: IEA electronic annotation

Associated genes (1):
- dhcr24 (24-dehydrocholesterol reductase): implicated via orthology, IEA based on DHCR24 (Hsa), Dhcr24 (Mmu)

Disease: desmosterolosis
A lipid metabolism disorder characterized by multiple congenital anomalies, developmental delay, intellectual disability, and elevated levels of the cholesterol precursor desmosterol that has material basis in homozygous or compound heterozygous mutation in the DHCR24 gene on chromosome 1p32.
Identifier: DOID:0070654
Synonyms: DHCR24-related condition
Parent terms: is a autosomal recessive disease; is a syndromic intellectual disability; is a lipid metabolism disorder; is a Multiple Abnormalities
